Organism: Rattus norvegicus
Source: miEAA, GO Annotations indirect mature

microRNAs (1):
- rno-miR-30e-5p

microRNA set: negative regulation of urine volume (GO:0035811)
